# Retinal Detachment

Organism: Homo sapiens
Source: Harmonizome dataset DisGeNET Gene-Disease Associations
Set type: disease
Association: gene-disease associations curated from genetic association studies
Measurement: genetic association by data aggregation from genome-wide association and other genetic association studies

OMIM mapping confirmed by DO. [SN]. (Human Disease Ontology, DOID_5327)

Genes (142):
- ADAMTSL1 (ADAMTS like 1)
- AIFM1 (apoptosis inducing factor mitochondria associated 1)
- ALG12 (ALG12 alpha-1,6-mannosyltransferase)
- ALOX5AP (arachidonate 5-lipoxygenase activating protein)
- APAF1 (apoptotic peptidase activating factor 1)
- ARL6IP6 (ARF like GTPase 6 interacting protein 6)
- B3GALNT2 (beta-1,3-N-acetylgalactosaminyltransferase 2)
- B3GNT1
- BAP1 (BRCA1 associated deubiquitinase 1)
- BCOR (BCL6 corepressor)
- BECN1 (beclin 1)
- BEST1 (bestrophin 1)
- BNIP3 (BCL2 interacting protein 3)
- C9 (complement C9)
- CAPN5 (calpain 5)
- CASP3 (caspase 3)
- CASP8 (caspase 8)
- CASP9 (caspase 9)
- CBS (cystathionine beta-synthase)
- CCL2 (C-C motif chemokine ligand 2)
- CCN2 (cellular communication network factor 2)
- CD34 (CD34 molecule)
- CFD (complement factor D)
- CHM (CHM Rab escort protein)
- CHST14 (carbohydrate sulfotransferase 14)
- COL11A1 (collagen type XI alpha 1 chain)
- COL18A1 (collagen type XVIII alpha 1 chain)
- COL1A1 (collagen type I alpha 1 chain)
- COL2A1 (collagen type II alpha 1 chain)
- COL4A1 (collagen type IV alpha 1 chain)
- COL5A1 (collagen type V alpha 1 chain)
- COL5A2 (collagen type V alpha 2 chain)
- COL9A1 (collagen type IX alpha 1 chain)
- COL9A2 (collagen type IX alpha 2 chain)
- COL9A3 (collagen type IX alpha 3 chain)
- CPAMD8 (C3 and PZP like alpha-2-macroglobulin domain containing 8)
- CRB1 (crumbs cell polarity complex component 1)
- CRPPA (CDP-L-ribitol pyrophosphorylase A)
- CXCL1 (C-X-C motif chemokine ligand 1)
- CXCL12 (C-X-C motif chemokine ligand 12)
- CYP1B1 (cytochrome P450 family 1 subfamily B member 1)
- CYSLTR2 (cysteinyl leukotriene receptor 2)
- DAG1 (dystroglycan 1)
- DEAF1 (DEAF1 transcription factor)
- EDN1 (endothelin 1)
- EIF1 (eukaryotic translation initiation factor 1)
- EPO (erythropoietin)
- EPOR (erythropoietin receptor)
- FAS (Fas cell surface death receptor)
- FBLN2 (fibulin 2)
- FBN1 (fibrillin 1)
- FGFR1 (fibroblast growth factor receptor 1)
- FKRP (fukutin related protein)
- FKTN (fukutin)
- FLII (FLII actin remodeling protein)
- FN1 (fibronectin 1)
- FZD4 (frizzled class receptor 4)
- GCH1 (GTP cyclohydrolase 1)
- GFAP (glial fibrillary acidic protein)
- GH1 (growth hormone 1)
- GMPPB (GDP-mannose pyrophosphorylase B)
- GNA11 (G protein subunit alpha 11)
- GNAQ (G protein subunit alpha q)
- HLA-A (major histocompatibility complex, class I, A)
- HLA-C (major histocompatibility complex, class I, C)
- HMGB1 (high mobility group box 1)
- HP (haptoglobin)
- IFNA2 (interferon alpha 2)
- IKBKG (inhibitor of nuclear factor kappa B kinase regulatory subunit gamma)
- IL1B (interleukin 1 beta)
- IL33 (interleukin 33)
- IL6 (interleukin 6)
- IL6ST (interleukin 6 cytokine family signal transducer)
- IQSEC2 (IQ motif and Sec7 domain ArfGEF 2)
- JAK2 (Janus kinase 2)
- KIF11 (kinesin family member 11)
- LARGE1 (LARGE xylosyl- and glucuronyltransferase 1)
- LOXL3 (lysyl oxidase like 3)
- LRP2 (LDL receptor related protein 2)
- LRP5 (LDL receptor related protein 5)
- LRPPRC (leucine rich pentatricopeptide repeat containing)
- LTA (lymphotoxin alpha)
- LTBP2 (latent transforming growth factor beta binding protein 2)
- MAP1LC3A (microtubule associated protein 1 light chain 3 alpha)
- MAP1LC3B (microtubule associated protein 1 light chain 3 beta)
- MAP2K7 (mitogen-activated protein kinase kinase 7)
- MDM2 (MDM2 proto-oncogene)
- MMP2 (matrix metallopeptidase 2)
- MTOR (mechanistic target of rapamycin kinase)
- MYOC (myocilin)
- NDP (norrin cystine knot growth factor NDP)
- NES (nestin)
- NGF (nerve growth factor)
- NHS (NHS actin remodeling regulator)
- NPY1R (neuropeptide Y receptor Y1)
- NR3C2 (nuclear receptor subfamily 3 group C member 2)
- NSMCE2 (NSE2 SUMO ligase component of SMC5/6 complex)
- NTRK1 (neurotrophic receptor tyrosine kinase 1)
- OPN1LW (opsin 1, long wave sensitive)
- P2RY12 (purinergic receptor P2Y12)
- PAX6 (paired box 6)
- PKD2L1 (polycystin 2 like 1, transient receptor potential cation channel)
- PLOD1 (procollagen-lysine,2-oxoglutarate 5-dioxygenase 1)
- PLXNA2 (plexin A2)
- POMGNT1 (protein O-linked mannose N-acetylglucosaminyltransferase 1 (beta 1,2-))
- POMGNT2 (protein O-linked mannose N-acetylglucosaminyltransferase 2 (beta 1,4-))
- POMK (protein O-mannose kinase)
- POMT1 (protein O-mannosyltransferase 1)
- POMT2 (protein O-mannosyltransferase 2)
- POU5F1 (POU class 5 homeobox 1)
- PRDM5 (PR/SET domain 5)
- PRKCQ (protein kinase C theta)
- PRSS23 (serine protease 23)
- PTEN (phosphatase and tensin homolog)
- PTPN22 (protein tyrosine phosphatase non-receptor type 22)
- PVR (PVR cell adhesion molecule)
- RAI1 (retinoic acid induced 1)
- RHO (rhodopsin)
- RPE (ribulose-5-phosphate-3-epimerase)
- RS1 (retinoschisin 1)
- RXYLT1 (ribitol xylosyltransferase 1)
- SERPINF1 (serpin family F member 1)
- SF3B1 (splicing factor 3b subunit 1)
- SLCO4A1 (solute carrier organic anion transporter family member 4A1)
- SRR (serine racemase)
- TEK (TEK receptor tyrosine kinase)
- TENM3 (teneurin transmembrane protein 3)
- TGFB2 (transforming growth factor beta 2)
- TNF (tumor necrosis factor)
- TNFSF10 (TNF superfamily member 10)
- TP53 (tumor protein p53)
- TRPV4 (transient receptor potential cation channel subfamily V member 4)
- TUBGCP6 (tubulin gamma complex component 6)
- TYR (tyrosinase)
- VEGFA (vascular endothelial growth factor A)
- VHL (von Hippel-Lindau tumor suppressor)
- XIAP (X-linked inhibitor of apoptosis)
- XRCC4 (X-ray repair cross complementing 4)
- XYLT2 (xylosyltransferase 2)
- YAP1 (Yes1 associated transcriptional regulator)
- ZNF408 (zinc finger protein 408)
- ZNF469 (zinc finger protein 469)

Link: https://www.disgenet.org/browser/0/1/0/C0035305
